Organism: Homo sapiens
Source: Harmonizome dataset GeneRIF Biological Term Annotations
Set type: biological term
Association: gene-biological term associations from literature-supported statements describing functions of genes
Measurement: association by literature curation

Genes (53):
ACE ADORA2A AMY1A ASIC2 AVPR1B BDNF CAMKK2 CCK CCKAR CCKBR COMT CREM CRH CRHR1 CRHR2 DAOA DAOA-AS1 DRD2 ELN ESR1 GABRA6 GAD1 GAL GHRL GLO1
GRM7 GRM8 HCRTR1 HCRTR2 HGF HTR1A HTR2A HTR3A IFNG IL10 IL12A LDHA MAOA MIR138-2 MIR148A MIR488 NPSR1 OPRL1 P2RX7 PER2 PGR RGS2 SLC6A2 SLC6A4 TMEM132D
TPH1 TPH2 TSPO

Gene set: panic
